Organism: Rattus norvegicus
Source: Rat Genome Database disease ontology annotations
Evidence codes: ISO sequence orthology

Genes annotated directly (1):
- Pecam1 (platelet and endothelial cell adhesion molecule 1): ISO PMID:25539588

Disease: babesiosis
A parasitic protozoa infectious disease that has symptom mild fevers and has symptom anemia described as malaria-like symptoms caused by a protozoan of genus Babesia, which reproduce in red blood cells and cause hemolytic anemia. They are transmitted by Ixodid ticks or by blood transfusion. Babesiosis is a zoonotic disease.
Identifier: DOID:9643
Synonyms: Babesia Parasite Infection; babesia parasite infections; Babesiases; Babesiasis; Babesioses; Human Babesioses
Parent terms: is a Tick-Borne Diseases; is a Protozoan Infections, Animal
